magnesium ion binding
Homo sapiens, Harmonizome dataset GO Molecular Function Annotations 2023

Interacting selectively and non-covalently with magnesium (Mg) ions. (Gene Ontology, GO_0000287)

Link: http://amigo.geneontology.org/amigo/term/GO:0000287
Set type: molecular function
Association: gene-molecular function associations from curated gene annotations
Measurement: association by literature curation

Genes (156):
AASDHPPT, ABL1, ABL2, ADCY2, ADPRH, ADPRS, ALPI, ALPP, ATP10D, ATP4A, BRSK1, BRSK2, CDC42BPA, CDC42BPB, CDC42BPG, CERK, CIB1, CIB2, CIB3, CIB4, CILK1, CLYBL, DCTPP1, DDR2, DHX36,
DIS3L2, DUT, DXO, DYRK2, DYRK3, ENDOG, ENDOV, ENOSF1, EPHX2, ERN1, ERN2, EXD2, EXTL3, EYA2, FARSA, FARSB, FEN1, FIGNL1, FOXK2, FSCN1, GCLC, GEM, GEN1, GNAI1, GPI,
GSS, HACL1, HMGCL, HPGDS, HPRT1, IDH1, IDH2, IDH3A, IDH3G, IMPA1, IRAK3, ITGB1, LATS1, LRRK2, MAP2K7, MAP3K20, MAP3K5, MAP3K6, MAPK12, MARK1, MARK2, MAST1, MAST2, ME1, MORC2,
MOV10L1, MSH2, MSH6, MTHFD2, MTPAP, MVK, NEK6, NIM1K, NLRC4, NME1, NT5C1A, NT5C3A, NUAK2, NUDT12, NUDT16, NUDT18, NUDT19, NUDT3, NUDT5, NUDT7, NUDT8, OPA1, OXSR1, PAPOLA, PCK1,
PDCD6, PDE2A, PDXK, PDXP, PGM1, PGPEP1, PI4K2A, PIF1, PINK1, PLK1, PLSCR1, PLSCR3, PRIM1, PRKACB, PRTFDC1, PSPH, RAN, RAP2A, REXO2, RHEBP1, RP2, RRAGC, S100P, SEPTIN4, SIK1,
SIK2, SIK3, SNCA, SNRK, SPHK1, SRPK1, SRPK2, SRR, STK11, STK26, STK3, STK38, STK38L, STK4, TDG, TDP2, TESC, THG1L, THTPA, TOP2A, TPPP, TREX2, TSSK1B, TSSK2, TSSK3,
TSSK6, UBA2, WRN, XXYLT1, XYLT2, YDJC
